# PMC6995218-12864 2020 6525 MOESM4 ESM.xlsx-FXR-RXR Activation 14 DEGs-Symbol NR1H4

Organism: Homo sapiens
Source: Enrichr library Rummagene transcription factors
Set type: gene sets mined from supplementary tables of open-access papers
Resource: https://rummagene.com/

Genes (13):
- ABCG5 (ATP binding cassette subfamily G member 5)
- AGT (angiotensinogen)
- ALB (albumin)
- AMBP (alpha-1-microglobulin/bikunin precursor)
- FBP1 (fructose-bisphosphatase 1)
- GC (GC vitamin D binding protein)
- LPL (lipoprotein lipase)
- MTTP (microsomal triglyceride transfer protein)
- PCYOX1 (prenylcysteine oxidase 1)
- SCARB1 (scavenger receptor class B member 1)
- SERPINA1 (serpin family A member 1)
- TTR (transthyretin)
- VTN (vitronectin)

Study: PMC6995218
